# cyclin E1-CDK2 complex (GO:0097134)

Organism: Mus musculus
Source: miEAA, GO Annotations indirect mature

microRNAs (7):
mmu-miR-30c-5p, mmu-miR-362-5p, mmu-miR-30a-5p, mmu-miR-30e-5p, mmu-miR-16-5p, mmu-miR-497a-5p, mmu-miR-195a-5p
